# GOBP_POSITIVE_REGULATION_OF_JNK_CASCADE

Organism: Mus musculus
Source: MSigDB 2026.2.Mm, GO biological process

positive regulation of JNK cascade

Members (116):
Ager, App, Axin1, Birc7, Card9, Ccdc88c, Ccl19, Ccl21a, Ccl21b, Ccn2, Ccr7, Cd27, Cdc42, Ceacam1, Cracr2a, Crk, Dab2, Dab2ip, Dixdc1, Dkk1, Dusp19, Dusp22, Dvl2, Dvl3, Eda2r,
Edar, Edn1, Epha4, Erbb2, Erbb3, Ern1, Ern2, F2rl1, Fcgr2b, Fgd4, Fgf15, Flt4, Fzd10, Gadd45a, Gadd45b, Gadd45g, Hipk2, Hmgb1, Hras, Il1a, Il1b, Il3, Irak1, Lmnb1, Ltbr,
Map2k4, Map2k7, Map3k1, Map3k10, Map3k11, Map3k5, Map3k7, Map4k2, Map4k4, Mapk8ip1, Mapk8ip3, Mapkbp1, Mbip, Mfhas1, Mink1, Mturn, Myd88, Myoc, Naip1, Naip2, Naip5, Naip6, Nod1, Nod2, Nr2c2,
Nrg1, Nrk, Pja2, Plcb1, Ptk2b, Ptpn1, Pycard, Rassf2, Rb1cc1, Ripk1, Ripk2, Rnf13, Serpinf2, Sh3rf1, Sh3rf2, Sh3rf3, Slamf1, Stk3, Taok1, Taok2, Taok3, Tirap, Tlr3, Tlr4, Tlr9,
Tnf, Tnfrsf11a, Tnfrsf19, Tnfsf11, Tnik, Tpd52l1, Traf4, Traf6, Trpv4, Unc5cl, Wnt16, Wnt5a, Wnt7a, Wnt7b, Xiap, Zfp622

Exact source: GO:0046330
